SYP-AS1
Homo sapiens, Enrichr library lncHUB lncRNA Co-Expression

Set type: genes whose expression correlates most with the named gene across public RNA-seq samples
Resource: https://amp.pharm.mssm.edu/lnchub/

Genes (100):
CNKSR2, CHRNA3, KIF1A, SLC8A2, DISP2, TMEM179, UNC13A, SNAP91, TUB, CAMK2B, PTPRN2, B4GAT1, ARHGEF9, RAB3A, DBH, PTPRN, IDS, CDH18, FAM163B, CELF4, CPLX2, SYP, GPRASP1, NALCN, SCG2,
BEX1, STMN2, NSG2, SV2A, SLC7A14, ST8SIA3, PSD, SEZ6L2, UNC79, MYT1L, HCN1, BSCL2, RUNDC3A, SLC24A2, KCNQ2, TERF2IP, TMEM130, SNAP25, CHGA, ATP1A3, RIMBP2, AP3B2, UNC80, ELAVL4, CHGB,
JAKMIP1, KIAA0513, CDK5R2, NDRG4, NYAP1, NEFM, TCEAL6, GPRASP2, INA, FAIM2, SYN1, ATL1, RIMS3, TAGLN3, SCAMP5, CALM1, CHRNB4, TCEAL7, SULT4A1, BSN, NAP1L5, TSPYL4, MAPRE3, NECAP1, MAST1,
HNRNPUL2-BSCL2, NAPB, SYT1, JPH4, AMER3, MAP6, DNAJC6, FBXL16, CELF6, DMRTC1B, PAK3, DLG4, FRRS1L, GABRG2, SCN3B, DYNC1I1, CELF3, DUSP26, SVOP, CHRNB2, RAB3C, SYT4, GPR61, APLP1, MAGEE1
